Phenotype: Ectopic ossification in tendon tissue
Species: Homo sapiens
Database: Human Phenotype Ontology gene annotations
Description: Formation of abnormal bony tissue within tendon tissue.
Identifier: HP:0011988
Parent terms: is a Ectopic ossification

Genes with this phenotype in their diseases (1):
- ACVR1 (activin A receptor type 1): fibrodysplasia ossificans progressiva (OMIM:135100)
